DHCR24
Homo sapiens, miEAA, miRTarBase mature

microRNAs (43):
hsa-miR-711, hsa-miR-532-3p, hsa-miR-520h, hsa-miR-1260a, hsa-miR-6892-3p, hsa-miR-4753-3p, hsa-miR-335-5p, hsa-miR-484, hsa-miR-595, hsa-miR-642a-5p, hsa-miR-191-5p, hsa-miR-215-5p, hsa-miR-6790-5p, hsa-miR-4658, hsa-miR-1260b, hsa-miR-520g-3p, hsa-miR-5093, hsa-miR-7114-3p, hsa-miR-6833-3p, hsa-miR-875-3p, hsa-miR-24-3p, hsa-miR-2276-5p, hsa-miR-92a-3p, hsa-miR-100-3p, hsa-miR-4496,
hsa-miR-7156-3p, hsa-miR-155-5p, hsa-miR-130b-5p, hsa-miR-1224-3p, hsa-miR-510-3p, hsa-miR-4796-3p, hsa-miR-124-3p, hsa-miR-192-5p, hsa-miR-99a-5p, hsa-miR-4694-3p, hsa-miR-488-3p, hsa-miR-6128, hsa-miR-1299, hsa-miR-1180-5p, hsa-miR-205-5p, hsa-miR-18a-3p, hsa-miR-4768-5p, hsa-miR-3911
